Gene set: cytokineinduced
Species: Homo sapiens
Database: Harmonizome dataset GeneRIF Biological Term Annotations
Set type: biological term
Association: gene-biological term associations from literature-supported statements describing functions of genes
Measurement: association by literature curation

Genes (98):
- ABCB1 (ATP binding cassette subfamily B member 1)
- ABCG2 (ATP binding cassette subfamily G member 2 (JR blood group))
- ADAM10 (ADAM metallopeptidase domain 10)
- ADAM17 (ADAM metallopeptidase domain 17)
- ADIPOQ (adiponectin, C1Q and collagen domain containing)
- AGER (advanced glycosylation end-product specific receptor)
- AICDA (activation induced cytidine deaminase)
- BACH2 (BACH transcriptional regulator 2)
- BDKRB2 (bradykinin receptor B2)
- CCL5 (C-C motif chemokine ligand 5)
- CD33 (CD33 molecule)
- CD44 (CD44 molecule (IN blood group))
- CEACAM1 (CEA cell adhesion molecule 1)
- CFTR (CF transmembrane conductance regulator)
- CSF2 (colony stimulating factor 2)
- CSF2RA (colony stimulating factor 2 receptor subunit alpha)
- CSF3 (colony stimulating factor 3)
- CTNNB1 (catenin beta 1)
- CUX1 (cut like homeobox 1)
- CX3CL1 (C-X3-C motif chemokine ligand 1)
- CXCL8 (C-X-C motif chemokine ligand 8)
- CXXC5 (CXXC finger protein 5)
- DDIT3 (DNA damage inducible transcript 3)
- DUSP1 (dual specificity phosphatase 1)
- EDN1 (endothelin 1)
- EGFR (epidermal growth factor receptor)
- EZR (ezrin)
- FASLG (Fas ligand)
- FLG (filaggrin)
- FSCN1 (fascin actin-bundling protein 1)
- GBP1 (guanylate binding protein 1)
- GRM5 (glutamate metabotropic receptor 5)
- HBEGF (heparin binding EGF like growth factor)
- HGF (hepatocyte growth factor)
- HIF1A (hypoxia inducible factor 1 subunit alpha)
- HRH1 (histamine receptor H1)
- ICAM1 (intercellular adhesion molecule 1)
- ICOS (inducible T cell costimulator)
- IDO1 (indoleamine 2,3-dioxygenase 1)
- IFNG (interferon gamma)
- IGFBP3 (insulin like growth factor binding protein 3)
- IKBKB (inhibitor of nuclear factor kappa B kinase subunit beta)
- IKBKG (inhibitor of nuclear factor kappa B kinase regulatory subunit gamma)
- IL17RA (interleukin 17 receptor A)
- IL17RC (interleukin 17 receptor C)
- IL1B (interleukin 1 beta)
- IL22RA1 (interleukin 22 receptor subunit alpha 1)
- INS (insulin)
- IRF8 (interferon regulatory factor 8)
- KRT18 (keratin 18)
- MAP3K1 (mitogen-activated protein kinase kinase kinase 1)
- MAP3K11 (mitogen-activated protein kinase kinase kinase 11)
- MAP3K7 (mitogen-activated protein kinase kinase kinase 7)
- MAPK1 (mitogen-activated protein kinase 1)
- MAPK14 (mitogen-activated protein kinase 14)
- MAPK3 (mitogen-activated protein kinase 3)
- MAPK8IP1 (mitogen-activated protein kinase 8 interacting protein 1)
- MMP1 (matrix metallopeptidase 1)
- MMP13 (matrix metallopeptidase 13)
- MSN (moesin)
- NFKB1 (nuclear factor kappa B subunit 1)
- NOS2 (nitric oxide synthase 2)
- NR3C1 (nuclear receptor subfamily 3 group C member 1)
- PAK1 (p21 (RAC1) activated kinase 1)
- PAK2 (p21 (RAC1) activated kinase 2)
- PDCD1 (programmed cell death 1)
- PDZK1IP1 (PDZK1 interacting protein 1)
- PGF (placental growth factor)
- PIK3CA (phosphatidylinositol-4,5-bisphosphate 3-kinase catalytic subunit alpha)
- POU2F1 (POU class 2 homeobox 1)
- PPM1B (protein phosphatase, Mg2+/Mn2+ dependent 1B)
- PPP5C (protein phosphatase 5 catalytic subunit)
- PRKAA1 (protein kinase AMP-activated catalytic subunit alpha 1)
- PRKN (parkin RBR E3 ubiquitin protein ligase)
- PTGES (prostaglandin E synthase)
- PTGS2 (prostaglandin-endoperoxide synthase 2)
- PTPN11 (protein tyrosine phosphatase non-receptor type 11)
- PTPN2 (protein tyrosine phosphatase non-receptor type 2)
- RAC1 (Rac family small GTPase 1)
- RDX (radixin)
- RELA (RELA proto-oncogene, NF-kB subunit)
- S100A8 (S100 calcium binding protein A8)
- S100A9 (S100 calcium binding protein A9)
- SH2D1A (SH2 domain containing 1A)
- SLAMF1 (signaling lymphocytic activation molecule family member 1)
- SMARCA4 (SWI/SNF related BAF chromatin remodeling complex subunit ATPase 4)
- SOCS6 (suppressor of cytokine signaling 6)
- STAT3 (signal transducer and activator of transcription 3)
- TM7SF3 (transmembrane 7 superfamily member 3)
- TNF (tumor necrosis factor)
- TNFRSF11B (TNF receptor superfamily member 11b)
- TRAF2 (TNF receptor associated factor 2)
- TRAF6 (TNF receptor associated factor 6)
- UBA6 (ubiquitin like modifier activating enzyme 6)
- UBD (ubiquitin like modifier D)
- VCAM1 (vascular cell adhesion molecule 1)
- VTCN1 (V-set domain containing T cell activation inhibitor 1)
- ZAP70 (zeta chain of T cell receptor associated protein kinase 70)
